Relations of Homo sapiens SCGB3A2 in MSigDB transcription factor motif sets, through Pathway Commons

SCGB3A2 has its expression controlled by FOXO4; LEF1.